Organism: Sus scrofa
Source: Gene Ontology annotations
Aspect: biological process
Evidence codes: IEA electronic annotation

Genes annotated directly: involved in, IEA (4):
- FURIN (furin, paired basic amino acid cleaving enzyme)
- GATA6 (GATA binding protein 6)
- TSKU (tsukushi, small leucine rich proteoglycan)
- TYROBP (transmembrane immune signaling adaptor TYROBP)

GO term: negative regulation of transforming growth factor beta1 production
Any process that stops, prevents, or reduces the frequency, rate, or extent of production of transforming growth factor-beta1.
Identifier: GO:0032911
Synonyms: down regulation of transforming growth factor-beta1 production; down-regulation of transforming growth factor-beta1 production; downregulation of transforming growth factor-beta1 production; negative regulation of TGF-B1 production; negative regulation of TGFB1 production; negative regulation of transforming growth factor-beta1 production
Parent terms: is a regulation of transforming growth factor beta1 production; is a negative regulation of transforming growth factor beta production
Regulates: negatively regulates transforming growth factor beta1 production
